Transcription factor: SPZ1 (spermatogenic leucine zipper 1)
Species: Homo sapiens
Database: ChEA3 tissue library, innate immunity
Content: genes co-expressed with the factor in samples of this tissue

Co-expressed genes (300):
FAM166AP10, AC090018.1, IGHV1OR15-6, RP11-666A1.4, RP11-95M15.2, AC009892.5, RP5-1132H15.2, AL133244.1, RP11-569H17.1, RP11-98P2.1, RP4-738P11.3, RP11-98F19.1, AC073135.4, UPB1, RPL30P16, RP11-409K20.7, PPP1R17, RP11-360O19.1, OFD1P8Y, RP11-9G10.1, RP11-547M24.1, PLCB4, AC112198.1, LAMA3, RP5-1173P7.1,
RP4-620E11.5, OR1M4P, H2BC1, IGKV3-34, HMGN1P6, OR4A10P, AP000867.14, RPS2P25, NDUFB4P7, RP11-396C23.3, RP11-42L13.3, RP11-528M18.3, GRAMD4P4, TRGC2, MRPS35P3, SEPTIN14P24, RP11-449I17.9, RP11-255M6.1, RP3-431P23.2, OR7E116P, RP11-362B23.1, RP11-588D3.1, MRM3P1, RP11-932O9.3, PPP1R26P2,
RP11-19P22.2, OR7E25P, AC006960.5, RP11-313I2.8, CTD-3073N11.5, RP11-170L3.6, OR51F1, RP11-72M10.8, RPL29P32, NXPE1, VN1R105P, CTD-3020H12.3, SERF1AP1, CT47B1, RP11-1379J22.7, RP11-646E18.3, AC144838.3, NDUFA3P6, PRAMEF9, CTB-10G5.1, OR51A8P, RP13-347D8.1, NANOGNBP3, IGHVII-51-2, RP11-747H7.1,
KB-1592A4.16, OR13C2, KRTAP25-1, PIGPP4, DOCK11P1, RP11-216P16.7, MAP3K4, RP11-529J17.3, RP11-129O7.2, OR8B7P, RP11-17M15.4, NTSR2, VN1R96P, RP11-359P14.3, S100A7A, DEFB108C, AC005176.3, IGKV3D-34, KPRP, RP3-491M17.1, PIGPP2, AC114755.2, NMNAT1P5, RP11-137P24.5, VN2R3P,
RP11-567O18.1, RP11-535I24.2, OR7C1, KRT18P49, RP11-986E7.2, RPS6P12, DRC11L, OR7E87P, FOXI2, UMOD, MED28P6, RP1-8B22.2, OR6P1, CTB-158E9.2, TWF1P1, MFRP, CT47A6, RP5-1116H23.1, FXYD4, ZNRF2P3, FAM90A11, ENPP7P13, MTND4P2, RP11-1060J15.5, NAMPTP2,
OR7E28P, RP1-288M22.1, AF238378.7, ARL2BPP7, MAGEA1, RP11-313I2.10, AC018892.3, OR4C5, RP1-90J20.10, AC074141.3, RP11-39H3.1, AC109815.2, MRPS5P3, CTC-559E9.12, NCAPGP2, HMGN1P32, RP1-90J4.2, ABCB10P4, AC073621.2, HTR3E, CTC-344H19.6, AC013444.1, RP11-654C22.1, AC087651.2, FRMD7,
MTND1P29, RP11-432M8.6, TRGC1, MUCL3, RPL23AP94, RP11-232D9.2, H2BW2, OR4K5, NAP1L6P, OR4K1, MTND2P11, CPT1C, BMP10, ANO5, CYP2G1P, OR52E8, CTD-2206N4.5, MUC2, OR4D7P, RP13-140E4.1, AP000351.1, LLPAC-136A2.1, TRGV6, RP11-683L23.6, KCNH5,
RP11-700E23.3, OR7E35P, SPATA31A3, SRD5A3P1, PPP1R2C, RP11-241I20.5, CMB9-22P13.1, EPPIN-WFDC6, FRG2IP, MTND3P9, BCL2L14, CH507-254M2.6, RP3-364H10.1, RP11-318K12.1, TRGV5, KLK3, ASB9P1, RP1-43O17.2, TRIM51HP, CFAP53P1, MTND2P13, PCMTD1P3, RP3-468B3.4, ABCB10P1, LRCH3,
RP11-180P8.4, FAM8A5P, ZNF667, OR4F28P, RP11-122C5.2, SLC35G5, RP11-19J5.1, CTD-2593A12.3, CH507-152C13.3, KLF8P1, OR6X1, POTEM, METTL21A, SNURFL, HINT2P1, SSX9P, RP11-15D14.1, KCNJ6, DCAF13P2, ADIG, C11orf98P1, RPL12P45, RANBP3L, NF1P9, AC005102.1,
GOLGA2P9, KL, DPRXP7, RP11-578F21.4, TMEM144, DEFB4B, CACNA1A, ERVW-2, TINAG, LLPHP1, BPHL, HMGB3P16, PTGR2, OR52S1P, MTND5P16, MTCO3P8, AC139712.1, SEPTIN14P4, CTC-457E21.10, KRTAP5-7, NSRP1P1, ABCD1P2, SSX6P, UBTFL11, OTOL1,
MIMS3P, LLNLF-136C3.1, ZNF840P, RP11-451G4.2, OR10J8P, OR51L1, AC124944.4, TRAPPC2P2, RPL35AP22, TMTC3, RP11-548K12.2, RP1-305G21.1, RP1-321E8.5, SMAD2, TPTE2P3, SYT14, RP4-630C24.1, CTC-233O10.1, POLR2LP1, ZBTB8A, RP11-706C16.13, RP11-475F14.1, CNKSR3, RP11-366M4.18, OR5AO1P,
SNRPCP13, RP11-95P2.4, KRTAP9-8, SMARCE1P7, RP11-305A4.5, RP11-484L7.1, ZNF829, RP11-575G13.3, RP11-424E7.6, AC008914.1, RP11-399K21.5, TRGV5P, GABBR2, RPL23AP62, RP11-197P3.1, AC003958.6, TTPAL, ZNF793, AF038458.4, ZNF442, NXF2B, AF165138.7, DPPA4, ARHGAP23P1, FAM227A
